unwinding
Homo sapiens, Harmonizome dataset GeneRIF Biological Term Annotations

Set type: biological term
Association: gene-biological term associations from literature-supported statements describing functions of genes
Measurement: association by literature curation

Genes (40):
- EIF4A1 (eukaryotic translation initiation factor 4A1)
- ASCC3 (activating signal cointegrator 1 complex subunit 3)
- LIN28A (lin-28 RNA binding posttranscriptional regulator A)
- WRN (WRN RecQ like helicase)
- RUVBL1 (RuvB like AAA ATPase 1)
- RTEL1 (regulator of telomere elongation helicase 1)
- ASF1A (anti-silencing function 1A histone chaperone)
- APOA1 (apolipoprotein A1)
- RPA1 (replication protein A1)
- RMI1 (RecQ mediated genome instability 1)
- RECQL (RecQ like helicase)
- SWAP70 (switching B cell complex subunit SWAP70)
- FBH1 (F-box DNA helicase 1)
- RAD52 (RAD52 DNA repair protein)
- TIPIN (TIMELESS interacting protein)
- TOP3A (DNA topoisomerase III alpha)
- RMI2 (RecQ mediated genome instability 2)
- HNRNPA1 (heterogeneous nuclear ribonucleoprotein A1)
- ALKBH3 (alkB homolog 3, alpha-ketoglutarate dependent dioxygenase)
- MCM10 (minichromosome maintenance 10 replication initiation factor)
- NUCLEOLIN (nucleolin multifunctional protein)
- ASF1B (anti-silencing function 1B histone chaperone)
- SUPV3L1 (Suv3 like RNA helicase)
- DDX6 (DEAD-box helicase 6)
- EIF4G1 (eukaryotic translation initiation factor 4 gamma 1)
- EIF4B (eukaryotic translation initiation factor 4B)
- POT1 (protection of telomeres 1)
- APP (amyloid beta precursor protein)
- SUB1 (SUB1 regulator of transcription)
- UPF1 (UPF1 RNA helicase and ATPase)
- BRIP1 (BRCA1 interacting DNA helicase 1)
- ARHGEF5 (Rho guanine nucleotide exchange factor 5)
- SPINK1 (serine peptidase inhibitor Kazal type 1)
- BLM (BLM RecQ like helicase)
- DHX9 (DExH-box helicase 9)
- PIF1 (PIF1 5'-to-3' DNA helicase)
- RAD51 (RAD51 recombinase)
- RUVBL2 (RuvB like AAA ATPase 2)
- RECQL4 (RecQ like helicase 4)
- AGO2 (argonaute RISC catalytic component 2)
